Phenotype: Humoral immunodeficiency
Species: Homo sapiens
Database: Human Phenotype Ontology gene annotations
Description: A general term referring to a defect in immunity resulting from impaired antibody production.
Identifier: HP:0005363
Parent terms: is a Immunodeficiency

Genes with this phenotype in their diseases (4):
- CREBBP (CREB binding lysine acetyltransferase): Rubinstein-Taybi syndrome due to CREBBP mutations (ORPHA:353277, very rare); Rubinstein-Taybi syndrome due to 16p13.3 microdeletion (ORPHA:353281, very rare)
- EP300 (EP300 lysine acetyltransferase): Rubinstein-Taybi syndrome due to EP300 haploinsufficiency (ORPHA:353284, very rare)
- PNP (purine nucleoside phosphorylase): Purine nucleoside phosphorylase deficiency (ORPHA:760, frequent)
- SPINK5 (serine peptidase inhibitor Kazal type 5): Netherton syndrome (OMIM:256500, 1/1)
